GO term: 8-oxo-dGDP phosphatase activity
Species: Arabidopsis thaliana
Database: Gene Ontology annotations
Description: Catalysis of the reaction 8-oxo-dGDP + H2O = 8-oxo-dGMP + phosphate.
Identifier: GO:0044715
Parent terms: is a nucleoside diphosphate phosphatase activity
Aspect: molecular function
Evidence codes: IBA biological aspect of ancestor; IEA electronic annotation

Genes annotated directly (3):
- NUDX1 (nudix hydrolase 1): enables, IBA
- NUDT24 (nudix hydrolase homolog 24): enables, IBA; IEA
- NUDT20 (nudix hydrolase homolog 20): enables, IBA; IEA
